# synaptic vesicle exocytosis

Organism: Sus scrofa
Source: Gene Ontology annotations
Aspect: biological process
Evidence codes: IBA biological aspect of ancestor; IEA electronic annotation; ISS sequence or structural similarity

Fusion of intracellular membrane-bounded vesicles with the pre-synaptic membrane of the neuronal cell resulting in release of neurotransmitter into the synaptic cleft.

Genes annotated directly (9):
- CADPS (calcium dependent secretion activator): involved in, IEA
- CADPS2 (calcium dependent secretion activator 2): involved in, IEA
- CPLX1 (complexin 1): involved in, IBA; IEA
- CPLX2 (complexin 2): involved in, IBA
- CPLX3 (complexin 3): involved in, IBA; IEA
- CPLX4 (complexin 4): involved in, IBA
- RAB3A (RAB3A, member RAS oncogene family): involved in, IBA; ISS
- SNAPIN (SNAP associated protein): involved in, IBA
- SNCA (synuclein alpha): involved in, IEA

Further genes annotated to more specific terms (28):
STX2, STXBP3, SNAP23, EFR3A, SYT4, SNAP25, SYT5, STXBP2, SYT9, DOC2G, SYT13, SYT2, SYT8, RIMS3, RPH3A, STX11, DOC2B, UNC13C, OTOF, SNAP29, SYT1, STXBP1, SV2A, PRRT2, NAPA,
UNC13A, RIMS1, DOC2A

Identifier: GO:0016079
Parent terms: is a regulated exocytosis; is a establishment of localization in cell; is a vesicle-mediated transport in synapse; is a signal release from synapse; part of neurotransmitter secretion; part of synaptic vesicle cycle
Child terms with annotated genes: synaptic vesicle priming (13); synaptic vesicle fusion to presynaptic active zone membrane (6); calcium ion-regulated exocytosis of neurotransmitter (5); calcium-dependent activation of synaptic vesicle fusion (11)
